Organism: Mus musculus (genes given as human orthologs)
Source: Harmonizome dataset MPO Gene-Phenotype Associations
Set type: phenotype
Association: gene-phenotype associations from phenotyping studies of knockout mice
Measurement: association by various assays depending on phenotype

Genes (86):
ABCA12, ABCA3, ADA, ADRA2B, AGRN, ANP32B, BPNT2, CELSR3, CFTR, CLEC1B, CXCR4, CYLD, CYP1A2, DHCR7, DMRT2, DOCK1, DPH1, DPPA4, ECEL1, EGFR, ELN, EPAS1, FBXW8, FOXC2, FSTL1,
GAD1, GRIN1, HAT1, HCK, HELLS, HHIP, HMGB1, HOXA5, HSPA5, IGF1, IGF1R, ITGA8, KCNQ2, KDM6A, KIF5A, LHX4, LOX, LPCAT1, LPL, LRP2, LRP4, LTBP4, LYST, MADD, MAN1A2,
MAPK6, MAPK8IP3, MNX1, NABP2, NDST1, NEDD4L, NFIB, NMNAT2, NR3C1, PDGFA, PDPN, PLAGL1, POLB, PROP1, PTGES3, PTH1R, PTHLH, RC3H1, SC5D, SFTPB, SLC12A5, SLC32A1, SLC5A3, SLIT3, SNX5,
STK40, SYK, SYNE1, TGFB2, TGFB3, TH, TMEM38B, TRPS1, TSHZ3, VEGFA, WT1

Set: atelectasis
Collapse of part of a lung associated with absence of inflation (air) of that part. (Human Phenotype Ontology, HP_0100750)
Link: http://www.informatics.jax.org/searches/Phat.cgi?id=MP:0001177
